Organism: Bos taurus
Source: Gene Ontology annotations
Aspect: biological process
Evidence codes: IBA biological aspect of ancestor; IEA electronic annotation; ISS sequence or structural similarity

Genes annotated directly (5):
- MET (MET proto-oncogene, receptor tyrosine kinase): involved in, IBA
- XBP1 (X-box binding protein 1): involved in, ISS
- PRKCSH (PRKCSH beta subunit of glucosidase II): involved in, IBA
- CEBPA (CCAAT enhancer binding protein alpha): involved in, ISS
- GFER: involved in, IBA

Genes annotated directly: involved in, IEA (11):
RELA, LSR, CITED2, WNT4, HNF1B, HNF1A, ATF2, COBL, PROX1, PKD2, CDK5RAP3

Further genes annotated to more specific terms (10):
- CCDC40 (coiled-coil domain 40 molecular ruler complex subunit)
- CEBPB (CCAAT enhancer binding protein beta)
- DNAAF1 (dynein axonemal assembly factor 1)
- E2F7 (E2F transcription factor 7)
- E2F8 (E2F transcription factor 8)
- IL6 (interleukin 6)
- NPHP3 (nephrocystin 3)
- PCK1 (phosphoenolpyruvate carboxykinase 1)
- PCK2 (phosphoenolpyruvate carboxykinase 2, mitochondrial)
- PROX2 (prospero homeobox 2)

GO term: liver development
The process whose specific outcome is the progression of the liver over time, from its formation to the mature structure. The liver is an exocrine gland which secretes bile and functions in metabolism of protein and carbohydrate and fat, synthesizes substances involved in the clotting of the blood, synthesizes vitamin A, detoxifies poisonous substances, stores glycogen, and breaks down worn-out erythrocytes.
Identifier: GO:0001889
Parent terms: is a gland development; part of hepaticobiliary system development
Child terms with annotated genes: hepatocyte differentiation (6); determination of liver left/right asymmetry (3); liver regeneration (2)
